# B cell activation involved in immune response

Organism: Xenopus tropicalis
Source: Gene Ontology annotations
Aspect: biological process
Evidence codes: IBA biological aspect of ancestor

The change in morphology and behavior of a mature or immature B cell during an immune response, resulting from exposure to a mitogen, cytokine, chemokine, cellular ligand, or an antigen for which it is specific.

Genes annotated directly (1):
- gpr183.2 (G protein-coupled receptor 183, gene 2): involved in, IBA

Further genes annotated to more specific terms (4):
- batf (basic leucine zipper transcription factor, ATF-like)
- cd19 (CD19 molecule)
- rnf168 (ring finger protein 168, E3 ubiquitin protein ligase)
- sanbr (SANT and BTB domain regulator of CSR)

Identifier: GO:0002312
Parent terms: is a lymphocyte activation involved in immune response; is a B cell activation
Child terms with annotated genes: B cell proliferation involved in immune response (1); isotype switching (3)
